Organism: Homo sapiens
Source: Enrichr library Rummagene kinases
Set type: gene sets mined from supplementary tables of open-access papers
Resource: https://rummagene.com/

Genes (63):
ADCY3, ARHGEF39, ASB13, ASB4, ATP6V1E2, BHLHE23, BRMS1, CYREN, DCP1B, DOLK, DTD1, EID3, EIF3F, F2RL2, FAM43B, GAB2, GAB4, GNAZ, GTF3C2, HAUS6, HES6, HGH1, KYAT3, METTL13, MLYCD,
MRPL57, NDRG3, NDUFB9, NECAB2, NLRX1, OIP5, PACS2, PDCD2, PDCD5, PITPNC1, PLEKHA2, PNMA2, PRSS36, REEP4, RERE, RGL1, RGS19, RIOX2, RIPOR1, RNF144A, SLC16A13, SLC30A6, ST6GAL1, STEAP1, STEAP1B,
SYNC, SYNJ2BP, TCF3, TCFL5, TMEM69, TRIM14, TSFM, VPS13D, WDSUB1, XK, XRRA1, ZC2HC1C, ZDHHC4

Set: PMC3712200-584604.f1.pdf-52-MAP2K5 MAP2K5
Study: PMC3712200
